Organism: Homo sapiens
Source: Harmonizome dataset DisGeNET Gene-Disease Associations
Set type: disease
Association: gene-disease associations curated from genetic association studies
Measurement: genetic association by data aggregation from genome-wide association and other genetic association studies

Genes (51):
ACTG1, ADCYAP1, AGRP, ALB, ARTN, ATN1, BACH2, BMPER, BST2, CCL2, CCR5, CD38, CD9, CHP1, COX8A, CRP, CWC15, ENPP1, FLNA, GGTLC1, GPT, GSTK1, HAVCR2, HLA-B, HLA-C,
HLA-DQA1, IFNA1, IFNA13, IFNA2, IFNG, IFNGR2, IFNL3, IL2, IL7R, LAG3, LOC102724197, NRSN1, PAEP, PDCD1, PLCE1, RPL5, SAMHD1, SLC17A5, SLCO6A1, SOCS1, SRY, TMED2, TPPP, TRIM21, UBE2B,
VEGFA

Gene set: Viremia
An infection that has as part virus particles located in the blood. (Infectious Disease Ontology, IDO_0000505)
Link: https://www.disgenet.org/browser/0/1/0/C0042749
